Organism: Homo sapiens
Source: miEAA, GO Annotations indirect mature

microRNAs (84):
hsa-miR-100-5p hsa-miR-101-3p hsa-miR-105-5p hsa-miR-106b-5p hsa-miR-10a-5p hsa-miR-10b-5p hsa-miR-1231 hsa-miR-1250-3p hsa-miR-1288-5p hsa-miR-136-5p hsa-miR-1537-5p hsa-miR-15a-5p hsa-miR-15b-5p hsa-miR-16-5p hsa-miR-17-5p hsa-miR-18a-5p hsa-miR-192-5p hsa-miR-195-5p hsa-miR-196a-5p hsa-miR-20a-5p hsa-miR-20b-5p hsa-miR-215-5p hsa-miR-2392 hsa-miR-24-3p hsa-miR-3134
hsa-miR-3156-3p hsa-miR-3165 hsa-miR-32-5p hsa-miR-339-5p hsa-miR-3671 hsa-miR-375-3p hsa-miR-4284 hsa-miR-4301 hsa-miR-4667-5p hsa-miR-4690-5p hsa-miR-4700-5p hsa-miR-4712-5p hsa-miR-4718 hsa-miR-4742-3p hsa-miR-4764-5p hsa-miR-4786-5p hsa-miR-4793-3p hsa-miR-4794 hsa-miR-483-3p hsa-miR-4999-5p hsa-miR-5100 hsa-miR-519d-3p hsa-miR-532-3p hsa-miR-548a-3p hsa-miR-548ar-3p
hsa-miR-548az-3p hsa-miR-548e-3p hsa-miR-548f-3p hsa-miR-548m hsa-miR-5582-3p hsa-miR-5693 hsa-miR-607 hsa-miR-6089 hsa-miR-616-3p hsa-miR-6165 hsa-miR-630 hsa-miR-637 hsa-miR-6499-5p hsa-miR-6510-5p hsa-miR-654-3p hsa-miR-664a-5p hsa-miR-6732-3p hsa-miR-6771-3p hsa-miR-6788-3p hsa-miR-6804-5p hsa-miR-6807-5p hsa-miR-6825-5p hsa-miR-6832-5p hsa-miR-6849-3p hsa-miR-6869-5p
hsa-miR-7155-5p hsa-miR-770-5p hsa-miR-7853-5p hsa-miR-8089 hsa-miR-885-5p hsa-miR-92a-3p hsa-miR-92b-3p hsa-miR-93-5p hsa-miR-936

microRNA set: astral microtubule (GO:0000235)
